Organism: Danio rerio
Source: Alliance of Genome Resources disease annotations
Evidence codes: IEA electronic annotation

Associated genes (1):
- dap3 (death associated protein 3): implicated via orthology, IEA based on DAP3 (Hsa)

Disease: Perrault syndrome 7
A Perrault syndrome that is characterized by sensorineural hearing loss and ovarian insufficiency in females and that has material basis in compound heterozygous or homozygous mutation in the DAP3 gene on chromosome 1q22.
Identifier: DOID:0061073
Synonyms: PRLTS7
Parent terms: is a Perrault syndrome
